Organism: Candidozyma auris
Source: Gene Ontology annotations
Aspect: molecular function
Evidence codes: IEA electronic annotation

Genes annotated directly: enables, IEA (23):
B9J08_001427, B9J08_002358, B9J08_002877, B9J08_004411, CJI97_000859, CJI97_001177, CJI97_001180, CJI97_001524, CJI97_001734, CJI97_002238, CJI97_002395, CJI97_002760, CJI97_002776, CJI97_002934, CJI97_003996, CJI97_004242, CJI97_004446, CJI97_004474, CJI97_004733, CJI97_004739, CJI97_005346, CJI97_005378, CJI97_005429

Further genes annotated to more specific terms (4):
B9J08_002455, B9J08_003427, CJI97_001999, B9J08_003854

GO term: phospholipid binding
Binding to a phospholipid, a class of lipids containing phosphoric acid as a mono- or diester.
Identifier: GO:0005543
Parent terms: is a lipid binding
Child terms with annotated genes: phosphatidylserine binding (1); 1-phosphatidylinositol binding (2); phosphatidylinositol phosphate binding (4)
